# regulation of ribonuclease activity

Organism: Homo sapiens
Source: Gene Ontology annotations
Aspect: biological process
Evidence codes: IDA direct assay; IMP mutant phenotype

Any process that modulates the rate, frequency, or extent of ribonuclease activity, catalysis of the hydrolysis of phosphodiester bonds in chains of RNA.

Genes annotated directly (3):
- OAS1 (2'-5'-oligoadenylate synthetase 1): involved in, IDA PMID:19923450
- OAS3 (2'-5'-oligoadenylate synthetase 3): involved in, IDA PMID:19923450
- PDE3A (phosphodiesterase 3A): involved in, IDA PMID:34272366; IMP PMID:35104454

Further genes annotated to more specific terms (1):
ABCE1

Identifier: GO:0060700
Parent terms: is a regulation of catalytic activity; is a regulation of RNA metabolic process
Child terms with annotated genes: regulation of endoribonuclease activity (1)
